GO term: response to xenobiotic stimulus
Species: Candida tropicalis MYA-3404
Database: Gene Ontology annotations
Description: Any process that results in a change in state or activity of a cell or an organism (in terms of movement, secretion, enzyme production, gene expression, etc.) as a result of a stimulus from a xenobiotic, a compound foreign to the organism exposed to it. It may be synthesized by another organism (like ampicilin) or it can be a synthetic chemical.
Identifier: GO:0009410
Parent terms: is a response to chemical
Child terms with annotated genes: cellular response to xenobiotic stimulus (340)
Aspect: biological process
Further genes annotated only to more specific terms: 337
Evidence codes: IEA electronic annotation

Genes annotated directly: acts upstream of or within, IEA (25):
- MED15 (Med15p)
- CTRG_04931 (uncharacterized protein)
- PKC1 (protein kinase C)
- CTRG_04272 (serine/threonine protein kinase)
- POP2 (CCR4-NOT core DEDD family RNase subunit)
- FEN1 (fatty acid elongase)
- CTRG_03853 (DNA-directed RNA polymerase II core subunit)
- CTRG_04047 (RNA-binding GTPase)
- VPH2 (Vph2p)
- CTRG_00455 (cleavage polyadenylation factor subunit)
- YTH1 (cleavage polyadenylation factor RNA-binding subunit)
- CTRG_00201 (cleavage polyadenylation factor subunit)
- RPB8 (DNA-directed RNA polymerase core subunit)
- CTRG_04877 (RNA-processing protein)
- RPB7 (DNA-directed RNA polymerase II subunit)
- CTRG_05181 (uncharacterized protein)
- RPO26 (DNA-directed RNA polymerase core subunit)
- CTRG_06217 (cleavage polyadenylation factor subunit)
- CTRG_06017 (cleavage polyadenylation factor subunit)
- MDR1 (Mdr1p)
- CTRG_02889 (uncharacterized protein)
- CTRG_04456 (DNA-directed RNA polymerase II subunit RPB2)
- CTRG_01665 (cleavage polyadenylation factor subunit)
- CTRG_00150 (cleavage/polyadenylation factor CFT1)
- UTP22 (rRNA-processing protein)
